Organism: Homo sapiens
Source: MSigDB 2026.2.Hs, GO biological process

Members (16):
ATAD5, BCL2, BCL2L12, CD44, CD74, ING2, KDM1A, MARCHF7, MIF, MUC1, RPL26, SIRT1, TAF9, TAF9B, TRIAP1, ZNF385A

Gene list: GOBP_REGULATION_OF_INTRINSIC_APOPTOTIC_SIGNALING_PATHWAY_IN_RESPONSE_TO_DNA_DAMAGE_BY_P53_CLASS_MEDIATOR
regulation of intrinsic apoptotic signaling pathway in response to DNA damage by p53 class mediator
Exact source: GO:1902165
